Organism: Macaca mulatta
Source: Gene Ontology annotations
Aspect: molecular function
Evidence codes: IBA biological aspect of ancestor; IEA electronic annotation

Genes annotated directly (6):
- ACP3 (acid phosphatase 3): enables, IEA
- ALPL (alkaline phosphatase, biomineralization associated): enables, IEA
- NT5C: enables, IEA; IBA
- NT5C2: enables, IEA; IBA
- NT5C3A: enables, IEA; IBA
- NT5C3B: enables, IEA

Genes annotated directly: enables, IBA; IEA (5):
- NT5C1A
- NT5C1B
- NT5DC4
- NT5E
- NT5M

Shown not to apply (1):
- NT5C3B : enables, IBA

Further genes annotated to more specific terms (1):
HDDC2

GO term: 5'-nucleotidase activity
Catalysis of the reaction: a nucleoside 5'-phosphate + H2O = a nucleoside + phosphate.
Identifier: GO:0008253
Synonyms: 5' nucleotidase activity
Parent terms: is a nucleotidase activity
Child terms with annotated genes: 5'-deoxynucleotidase activity (2)
